Organism: Homo sapiens
Source: miEAA, miRPathDB GO Biological process mature

microRNAs (3):
hsa-miR-1321, hsa-miR-4739, hsa-miR-4756-5p

microRNA set: nucleoside transmembrane transport
